Disease: Inherited congenital spastic tetraplegia
Species: Homo sapiens
Database: Orphanet rare diseases and associated genes
Description: Inherited congenital spastic tetraplegia is a rare, genetic, neurological disease characterized by non-progressive, variable spastic quadriparesis in multiple members of a family, in the absence of additional factors complicating pregnancy or birth (e.g. perinatal asphyxia, congenital infection). Additional clinical features include congenital hypotonia, intellectual disability, and developmental delay. Dysphagia, dysarthria, exotropia, nystagmus, seizures and brain atrophy with ventriculomegaly may be also present.
Identifier: ORPHA:210141
Parent terms: is a Rare genetic neurological disorder; is a Rare neurologic disease

Associated genes (3):
- GAD1 (glutamate decarboxylase 1): disease-causing germline mutation(s), PMID:15571623
- ADD3 (adducin 3): disease-causing germline mutation(s) (loss of function), PMID:23836506
- KANK1 (KN motif and ankyrin repeat domains 1): disease-causing germline mutation(s), PMID:16301218
